Organism: Homo sapiens
Source: KEA3, STRING library
Content: functional partners from STRING

Associated proteins (660):
A1BG-AS1, AARS1, AARS2, ACIN1, ACTA1, ACTA2, ACTB, ACTC1, ACTG1, ACTG2, ACTR1A, ACTR2, AGGF1, AKAP10, AKIP1, AKT1, AKT1S1, ALDH3A1, AMBRA1, ANK2, ANK3, ANKIB1, ANP32E, APOBR, ARF1,
ATAD1, ATF4, ATF6, ATG10, ATG101, ATG12, ATG13, ATG14, ATG16L1, ATG16L2, ATG2A, ATG2B, ATG3, ATG4A, ATG4B, ATG4C, ATG4D, ATG5, ATG7, ATG9A, ATIC, ATN1, ATP6V1D, ATR, BAG3,
BAX, BCAS3, BCL2, BCL2L1, BECN1, BEND6, BIRC6, BNIP3, BNIP3L, BOLA2, BOLA2B, C2CD4C, CABYR, CALCOCO2, CALM1, CALM2, CALM3, CAMKK2, CASP1, CASP2, CASP3, CASP8, CCDC85A, CCNB3, CD300C,
CDC37, CENPE, CEP170B, CERS2, CERS4, CERS5, CERS6, CFAP119, CFAP45, CFLAR, CGB1, CGB2, CGB3, CGB5, CGB7, CGB8, CGREF1, CLEC16A, CLIP4, CPEB1, CTSD, CTSE, CTSS, CYBA, CYBB,
DAAM1, DAP, DAP3, DAPK1, DDA1, DDIT4, DDX51, DENND4C, DEPTOR, DICER1, DIDO1, DIRAS3, DISP3, DNAJB1, DNAL4, DNM1, DNM1L, DNM2, DNM3, DNPEP, DRAM1, DRAM2, DYNLL1, DYNLL2, EEF2,
EEF2K, EFR3B, EGLN1, EGLN2, EIF2AK4, EIF4E, EIF4EBP1, EIF4EBP2, ELFN2, ELOVL7, ENAH, EPG5, EPN2, EXOC8, FAR1, FAR2, FBL, FCHSD1, FCHSD2, FEZ1, FEZ2, FIS1, FKBP1A, FKTN, FLCN,
FLNA, FMN1, FNBP1, FNBP1L, FNIP1, FOXA1, FOXA2, FOXC1, FOXC2, FOXG1, FOXJ2, FOXJ3, FOXK1, FOXK2, FOXO1, FOXO3, FOXO4, FOXO6, FOXP2, FOXQ1, FRS3, FUNDC1, FUNDC2, FYCO1, GABARAP,
GABARAPL1, GABARAPL2, GAK, GAPDH, GARS1, GGT5, GLMN, GMFB, GSE1, HDAC1, HDAC10, HDAC2, HDAC3, HDAC4, HDAC5, HDAC6, HDAC7, HDAC8, HDAC9, HGS, HIC2, HNRNPA2B1, HRAS, HSF1, HSF2,
HSP90AA1, HSPA5, HSPA8, HTT, HUNK, IDS, IFNA10, IFNA14, IFNA16, IFNA4, IFNA7, IFNA8, IGBP1, IGF1R, IMP3, INS, INSR, INSRR, IP6K1, IP6K2, IP6K3, IPMK, IRF1, IRGC, IRGM,
IRS1, IST1, ITPKB, ITPR1, ITPR3, ITPRID2, JAZF1, JUN, JUNB, JUND, KALRN, KBTBD7, KCTD12, KIF11, KIF12, KIF13A, KIF13B, KIF14, KIF15, KIF16B, KIF17, KIF18A, KIF18B, KIF19, KIF1A,
KIF1B, KIF1C, KIF20A, KIF20B, KIF21A, KIF21B, KIF22, KIF23, KIF24, KIF25, KIF26A, KIF26B, KIF27, KIF2A, KIF2B, KIF2C, KIF3A, KIF3B, KIF3C, KIF4A, KIF4B, KIF5A, KIF5B, KIF5C, KIF6,
KIF7, KIF9, KIFC1, KIFC2, KIFC3, KRAS, LAMP1, LAMP2, LAMTOR1, LARP1, LARS1, LARS2, LCP1, LGI2, LLGL1, LPGAT1, LRFN2, MAD2L2, MAN2C1, MAP1A, MAP1LC3A, MAP1LC3B, MAP1LC3B2, MAP1LC3C, MAP3K12,
MAP3K13, MAPK1, MAPK10, MAPK11, MAPK12, MAPK13, MAPK14, MAPK15, MAPK3, MAPK4, MAPK6, MAPK7, MAPK8, MAPK8IP3, MAPK9, MARCHF4, MED13, MED13L, MEF2A, MEF2C, MEGF10, MEGF11, MELK, METTL17, MFN1,
MFN2, MIB1, MIB2, MITF, MLST8, MNT, MOCS2, MOCS3, MRPS35, MRPS5, MTCL2, MTMR14, MTOR, MX1, MX2, MYC, MYCBP2, NAE1, NAPSA, NBR1, NDUFB8, NIM1K, NOX1, NOX3, NOX4,
NOX5, NR1H2, NR1H3, NTN1, NTPCR, NTRK1, NTRK2, NTRK3, OPA1, OPTN, OSBPL11, PAPSS1, PARK7, PASK, PATL1, PCSK9, PDPK1, PEAR1, PEX3, PFAS, PGC, PGK1, PGK2, PHACTR2, PI3,
PI4KA, PI4KB, PIK3C2A, PIK3C2B, PIK3C2G, PIK3C3, PIK3CA, PIK3CB, PIK3CD, PIK3CG, PIK3R4, PIKFYVE, PIM1, PIM2, PIM3, PINK1, PLCB1, PLCB2, PLCB3, PLCB4, PLCD1, PLCD3, PLCD4, PLCE1, PLCG1,
PLCG2, PLCH1, PLCH2, PLCL1, PLCL2, PLCZ1, PLEKHM1, PLIN3, PLS1, PLS3, PLSCR1, PLSCR2, PLSCR3, PLSCR4, PLSCR5, POTEE, POTEF, POTEI, POTEJ, PPM1K, PPP1R18, PPP2CA, PPP2CB, PPP5C, PPP6C,
PREX1, PREX2, PRKAA1, PRKAA2, PRKAB1, PRKAB2, PRKACA, PRKACB, PRKACG, PRKDC, PRKN, PRR5, PTEN, PTGR1, PUM3, PXN, RAB1A, RAB1B, RAB23, RAB24, RAB33B, RAB5A, RAB7A, RAB7B, RAB8A,
RAB8B, RAC2, RAE1, RAI1, RALB, RANBP10, RANBP9, RB1, RB1CC1, RERE, REV1, RGS6, RHEB, RICTOR, RNF152, RNF157, RNF183, RNF213, ROBO1, ROBO2, ROBO3, RPS6, RPS6KB1, RPS6KB2, RPS9,
RPTOR, RRAGB, RRAGC, RRAS, RSBN1, RTL10, RUBCN, SAE1, SCOC, SDCBP, SEC16A, SEC16B, SEC22C, SEC23A, SESN1, SESN2, SESN3, SFT2D1, SFT2D2, SGK1, SGK2, SGK3, SGMS1, SH3GLB1, SH3GLB2,
SH3PXD2A, SH3PXD2B, SIRT1, SLC44A1, SLC44A4, SLC47A1, SLC47A2, SMG1, SMURF1, SNAP29, SNX1, SNX10, SNX11, SNX12, SNX2, SNX3, SNX30, SNX4, SNX7, SNX8, SOD2, SPAST, SPOCK1, SPRYD3, SQSTM1,
SRF, SRGAP3, SRRD, STARD9, STK11, STK32A, STK32B, STK32C, STK36, STK40, STRBP, STX16, STX17, SUPT20H, SV2A, SYNGAP1, SYNJ1, TBCD, TBK1, TECPR1, TECPR2, TEX2, TFE3, TFEB, TGFB1I1,
TIGAR, TIMM23, TIMM23B, TMEM59, TNS1, TOM1, TOMM20, TP53, TPCN2, TRAF6, TRAM2, TRAPPC10, TRAPPC8, TREH, TRIB1, TRIB2, TRIB3, TRIL, TRIO, TRIT1, TRRAP, TSC1, TSC2, TSSK1B, TSSK2,
TSSK4, TTLL12, TVP23A, TVP23B, TVP23C, TXNDC9, TXNL4A, UBA1, UBA2, UBA3, UBA5, UBA6, UBA7, UBE2E1, UBE2E2, UBE2E3, UBE2N, UBL3, UBL5, UFSP2, ULK1, ULK3, ULK4, UNC5A, UNC5B,
UNC5C, USP10, USP15, USP2, USP21, USP26, USP29, USP32, USP37, USP43, USP50, USP8, UVRAG, VAMP3, VAMP4, VAMP7, VAMP8, VAPA, VAPB, VARS1, VARS2, VAV2, VCP, VDAC1, VDR,
VMP1, VPS13A, VPS13B, VPS13C, VPS13D, VPS16, VPS18, VPS39, VPS41, VTI1B, WAC, WDFY3, WDFY4, WDR45, WDR45B, WIPI1, WIPI2, XBP1, XPNPEP3, YWHAE, ZBTB21, ZBTB24, ZBTB26, ZBTB39, ZFP14,
ZFP28, ZFYVE1, ZKSCAN3, ZNF264, ZNF432, ZNF490, ZNF500, ZNF594, ZNF606, ZNF862

Kinase: ULK2 (unc-51 like autophagy activating kinase 2)
